Gene list: Coronary Restenosis
Species: Homo sapiens
Database: Harmonizome dataset HuGE Navigator Gene-Phenotype Associations
Set type: phenotype
Association: gene-phenotype associations by automated GWAS curation
Measurement: genetic association by text-mining

Genes (83):
ABCB1, ACE, ADRA2B, AGT, AGTR1, AGTR2, ALOX5AP, APOE, BCHE, CAT, CCNB1, CCR5, CD14, CDKN1B, CETP, CIITA, CRP, CX3CR1, CXCL8, CYBA, CYP11B2, CYP2C19, EPHX2, ESR1, F2,
F5, F7, FABP2, FGB, GJA4, GP1BA, GPX1, GSTP1, HMOX1, HP, ICAM1, IFNG, IFNGR1, IFNGR2, IL10, IL1A, IL1B, IL1R1, IL1RN, IL38, IL6, INSR, ITGA2, ITGA2B, ITGB2,
ITGB3, KAT2B, LEP, LPL, LTA, MAOA, MMP2, MMP3, MMP9, MOK, MTHFR, NOS3, NPY, OAZ1, P2RY12, PON1, PPARA, PPARG, ROS1, RXRA, SELE, SELPLG, SERPINE1, SLC6A4, TFPI,
THBD, TLR2, TLR4, TNF, TP53, UCP3, VDR, VEGFA
